Organism: Rattus norvegicus
Source: Alliance of Genome Resources disease annotations
Evidence codes: IEA electronic annotation

Associated genes (1):
- Tnnc1 (troponin C1, slow skeletal and cardiac type): implicated via orthology, IEA based on TNNC1 (Hsa), Tnnc1 (Mmu)

Disease: hypertrophic cardiomyopathy 13
A familial hypertrophic cardiomyopathy that has material basis in heterozygous mutation in the TNNC1 gene on chromosome 3p21.
Identifier: DOID:0110319
Synonyms: cardiomyopathy familial hypertrophic 13; CMH13
Parent terms: is a familial hypertrophic cardiomyopathy
